Organism: Homo sapiens
Source: Harmonizome dataset Roadmap Epigenomics Cell and Tissue DNA Methylation Profiles
Set type: cell type or tissue
Association: gene-cell type or tissue associations by differential methylation of gene across cell types and tissues
Measurement: DNA methylation by bisulfite sequencing, MeDIP-seq, or MRE-seq

High dna methylation (346):
CYSTM1 PFDN1 C8orf74 LOC100129034 PHLDB3 PTP4A3 FLJ40288 PPP4R3C MCPH1 MAP4K4 SNPH JAML GRAP2 SRD5A3 CHN2 DDX1 RHD TEX41 ADTRP CCDC144NL VPS28 GINS4 URGCP-MRPS24 ZNF295-AS1 CAB39
SKA2 FAM53B OPN4 TRMT9B PROS1 UBTD1 SERPINB5 HECW2 PRKDC ZKSCAN5 LOC554174 CHRNA9 ARHGEF37 SNCG SUMO1 XRCC2 ALAD MIR4746 SLC38A7 PRC1-AS1 NUCB2 EPHA1 DCDC1 DCT MORC2-AS1
TCF12 CACNA2D2 OTOF FAM20C CARS1 COA3 LOC253573 ROR2 KLHL38 NPNT KHDC1L RAPSN SLC39A14 ARRDC3-AS1 RPS15 VRK3 ANGEL2 COG1 CLEC1A LOC221122 LTBP1 EXOSC10 FBXO25 PRC1 PLLP
KCTD19 WNT7A DCLK3 PPP3CC GRK3 WDR45B PRODH2 AAMP PHACTR2 DNAH1 ST3GAL3 DNAAF3 KCNK9 CRTC2 MIA-RAB4B MACF1 PI15 PXN-AS1 TCTN2 MIA PARD3 CUX1 ADGRG3 NDUFS8 RAB5C
FBF1 URGCP PRELP GDF5 ADAM19 ERGIC1 CMTM8 ACR FCN2 NPHP1 KLF13 ZC3H12C DSCAM CNNM1 AKT3 WSB2 TULP3 RBM19 PRM3 RHBDL2 RAB40B SH3GLB2 TSPO MAP3K11 EDAR
USP42 LOC100129534 NRIP1 DYNC1LI1 S100A16 COL8A2 SSBP3 USP34 THBS1 SMYD2 GK FAM187A HPN MYH7B LOC401242 CCDC159 MYRIP ZNF292 RPL7L1 SEC13 FYCO1 AP4M1 DHDH H6PD RNF186
PLEKHA7 NRDC BRAF NRG2 HABP4 TMEM14C TMEM72-AS1 STAG3 C1QTNF7 DIO1 RPP25L CACNA1E WDR72 SMIM21 CEP78 ZSCAN5A LIPG ARSJ ENDOV ST3GAL5 SVIL ACOT7 RPH3AL CLU GDAP1L1
CEP15 CERS6 TSPOAP1 CAMSAP2 SLC2A8 ABAT GARIN4 SAMD9 SPAG5-AS1 RSKR LOC100133315 FAM174B CBFA2T2 GALNT18 LY86 COLGALT2 NRDE2 COL9A2 MIOX EEF2K NCF4 NCAM1 MYLK3 PYCR3 ZRANB3
LOC441204 PRKN TMCC2 C12orf76 CARHSP1 TBL1XR1 KRT26 PVT1 KIF9-AS1 OLFML2A TUBA1A SSRP1 TPRA1 TUBA3D PRRT3-AS1 OSER1-DT GDPGP1 PLSCR4 PLIN3 LINC00942 EXD2 CHID1 PCARE KHDRBS2 GFOD2
ACTR3C DNAH2 INIP P2RX5-TAX1BP3 MED27 CD93 LRFN1 CYP19A1 RAB36 STK32B PLXNC1 AFG3L1P SLC2A5 ABCA12 PFKFB3 NPHP4 MIR337 RAB15 ZHX2 TMEM230 FOXRED2 SPATA4 RIT2 PLEKHG3 SLC25A18
ZNF8 FAM66A FN3KRP STX8 POLR3F MAP4K1 IGF2BP2 ASB1 KDM4C SGF29 NDNF KCNAB2 MXRA7 CTNND2 RGL2 POM121L1P TRAF1 FOXN3 DMRTC2 TTYH3 ARHGAP35 PILRB LIPC ZC2HC1B TRPM4
WDR47 ALDOA FSTL4 RACK1 MYO1H ADAMTS19 MTUS2 CHRNA7 PTPN12 WHR1 PDLIM7 LOC100506990 HPS6 TMCO4 HOOK2 OVCH1 VPS8 LOC644936 SBK2 BAIAP2L2 RAPGEF2 BGLAP MAN2B1 ZFAT ZMYM1
GRAMD2B ELFN2 TGM4 NELL1 NUCB1 TOMM7 COLEC11 EHD2 CIC RAPH1 ARSD SCOC RFTN1 DDX42 NSUN5P1 SLC2A13 SLC9C2 CCDC47 HECW1 HCK GPR137C GPM6B FAM227B SGPL1 SLC25A48
ARID5A SLC29A2 FAM99B CREB3L2 NBPF4 TRPM1 POC1B ACSS1 DISC1 KIF9 CHAF1A DNAH10 DAND5 GUCA1A PAX5 BIRC6 ST8SIA5 PASK TCTN1 ADAMTS15 KHDC1

Low dna methylation (519):
SLC25A21, LOC100506100, ADPRS, PHF20L1, SLC8A1, DKFZP434A062, METTL9, RGS10, VPS26C, MIR7-3, MIR7-3HG, ACTG1, SYCN, SMIM8, EZR-AS1, AMZ1, SRP14-DT, FAM174C, ASGR1, CCDC42, ALPP, MAU2, HLA-DOA, RPL23AP53, ZNF324,
ASTE1, LOC100128361, DIPK1B, FIGNL2, RBAK, ADRA1B, AKTIP, TCP11, PRTFDC1, VWA3A, RNF19A, FTH1P3, HILPDA, SBNO2, CNGB3, GSTCD, ZFP82, CRB2, PPM1G, ZNF582, DENND2D, OTUD4, PGRMC2, A1CF, ZNF681,
ADAD1, DTX2, MARCHF9, TIPE2, LDHAL6A, OTUD3, LOC339166, PDIA5, TBC1D2B, MIRLET7I, SMIM1, TUBGCP6, TMEM101, MCM3AP-AS1, PTGR2, ABCC5, AP4B1-AS1, BCL2L15, C6orf132, PRSS57, GUCY1B1, KCNK15, ARID3C, PRKAB1, SSX4B,
FAS, CLCN7, ACTL7A, DENND4A, MYCN, MZT1, CA10, NIPAL2, RANBP9, GLRB, FXYD3, STEAP3, LILRB2, COPS9, TUB, ZNF281, TNFRSF4, CR1L, TRIM65, HAR1A, YIPF4, BBS5, FAAH, GSS, OGFR-AS1,
CCT5, PRRX2, ZMYND8, TTTY14, SLC9B1, MIR1237, KLK1, GNA15, SMIM45, CDK4, AKIP1, BASP1P1, GSG1L, ENPP1, SORCS2, FBXW9, BPIFB6, RAB20, MEG3, ADAMTS7, HR, NRCAM, HSBP1L1, PARD6A, H2AJ,
SYNE1, TNFRSF25, ADSS1, NECAB3, TMEM132E, ERI3, UNC119B, YPEL3, ZNF311, RBM28, SLC41A1, SH3GL3, EFEMP2, SEC22C, SPPL2B, C19orf73, ZBTB7C, MSRB1, MIR369, HDX, P4HB, MPPED1, OXT, FER1L4, NANOS2,
CHKA, LY75, LY75-CD302, SPIRE1, LINC00616, GRK2, MED16, BHLHE41, RPL36, IER5L, PAX4, GLCCI1, KRT80, CNTNAP4, UROD, SCD, RABGAP1, CLCC1, NSL1, TMEM259, ZNF536, ADAM11, STRN4, MIR4533, TACC1,
RNGTT, LRRC7, PIN1P1, AFAP1L1, DGKE, PDGFB, PACRG, TNPO1, MED15, NRG1, DELE1, GRXCR1, APLP2, ANP32A, EVL, CCHCR1, UCKL1-AS1, SCN10A, RHOD, LLGL1, ERVMER34-1, CRADD, MAGEA9B, INS-IGF2, LINC00896,
SOCS2, ALDH1L2, IHH, MRPS15, ORC5, DCUN1D1, YTHDC1, DCPS, LINC00957, LRRC37A11P, CLOCK, SDHAF2, HTR3E, CERS2, TRMT10A, GPX1, MIR941-1, CLASRP, RYR2, LOC100631378, PSEN2, IPO9, SLC17A3, AIDA, KIAA0753,
BROX, PCDHA13, BICDL1, RRAGD, IGFBP7, PLAT, CNMD, ELOF1, CST7, SPRN, WASF1, ADD1, BAHCC1, VAMP5, PCDHB8, NT5C2, NXF5, MUC4, TNNC2, CDADC1, LHX4, NR1H3, ZNF563, SRP72, RTN4,
TMTC2, TMEM17, KLHL41, PGAP1, XKR5, BOLA3, LZTS3, AKAP9, PIGU, PSMC3, CUL3, C17orf100, HLA-L, HCG17, GAPDHS, LDB1, LMTK3, RASSF1, TMC6, AAK1, SCAND2P, PPP5D1P, UBAC2, SPHK1, RPLP2,
PDE3A, DENND6A, CFAP276, ZKSCAN3, MRPS21, SIRAL2, ZNF788P, CENPQ, CASK, FDXR, SHF, KLHL18, NTSR1, B3GNT3, SLTM, ZNF560, MRGPRG, EIF4G3, HIBADH, USP33, LOC100129917, IGF2-AS, CHRNE, ATF3, PUF60,
IGF2, ESRRA, OSM, SREBF1, CARNS1, TNXB, FXYD2, LINC00313, RELT, ZNF148, UBTD2, TTC12, KRT32, C1RL, PTGER2, KRT27, ASIC4, MIR149, SCT, SORT1, LAG3, PDGFRA, ARID1A, TBX1, IL12RB2,
PDE12, LOC493754, TBC1D10B, JAKMIP3, GMDS, EBPL, STOX1, UPF2, ADORA3, ING4, ARMC5, ALDH16A1, UBIAD1, ZG16B, CTF1, ICMT, FOXI1, NEDD4L, LOC100505776, CNN1, NUBPL, NIPBL, MIR152, B4GALNT1, GASK1B,
CHST1, FAM30A, JAG1, ADCK2, LPIN1, RBM33, PHETA2, FAM180B, NNT, BABAM1, FAM168B, HDGF, ITIH4, PLA2G4B, AIFM2, DMBX1, CCDC12, ATP5MC2, ARRDC2, RORC, EHHADH, EIF4B, CSF1R, RASGEF1C, PSMC5,
CDKN1C, CYP4F24P, RSPH6A, ZNF664-FAM101A, RHBDL3, MYO15A, AGO1, AGRN, SPOP, CADM1, HELZ2, SEMA6B, FAM215A, PPP4R4, LDLR, NR2F1-AS1, NINJ1, EHMT1, CIMAP1B, SPNS3, RFLNA, GALK1, VEGFC, KIF7, CASP7,
CDKN1A, TENT4A, CCNL2, SYNC, BEND6, C3orf18, CORO1C, DPP7, GGTA1P, PABPN1L, CD160, IFT140, MFRP, TRIM41, CDKN2D, ZNF880, ALOX15B, SLC39A13, RBBP8NL, PNPLA5, RET, EML4, FAM124B, KISS1, THRB,
RNF166, UTY, E2F2, IFIH1, PHF24, DPY19L2P1, MARCHF1, FLJ39080, MAGI2, RDH13, CDH24, RAP1GDS1, GALNT7, CST3, PRKG2, EFNA2, GJB7, PTH1R, INPP1, ABO, FXN, ACVR1B, UVRAG, KCNC1, USH1G,
MIR4489, SLC25A2, ADARB2, PI4K2A, NPHS2, GATM, CDH4, MAML2, CCKBR, ZFYVE26, PDE6B, IFFO2, SPN, APCDD1, NETO1, RNF126, SPPL3, C1orf159, ATP6V0A2, PLEKHA2, DGKZ, PCDHA12, C17orf107, DNTTIP1, S1PR4,
SPACA1, SMIM5, PRSS21, USP9X, LINC00571, CDC73, MTF1, FAM193B, PSMD7, LAMA4, CLK4, BATF3, UTS2R, KCNN1, RUNX2, OCSTAMP, SULT4A1, SEMA3B, SCN8A, MLLT10, PARD3B, ZNF763, SERF2, SPMAP2, LRRC8D,
CYBRD1, PGS1, DRC4, SCN1B, PNLIPRP2, MIR600HG, TBC1D24, ITGB1BP1, GAD1, ARL8A, ZNF524, ZDHHC19, CALY, IFT88, ATG4B, TMEM222, NEIL2, HLA-B, SIRT3

Gene set: Primary hematopoietic stem cells G-CSF-mobilized Female RO_01549
